PMC4673281 F6
Homo sapiens, Enrichr library PFOCR Pathways 2023

Study: PMC4673281
Set type: genes read from a pathway figure of a published paper
Resource: https://pfocr.wikipathways.org/

Genes (17):
- ROCK2 (Rho associated coiled-coil containing protein kinase 2)
- FST (follistatin)
- PITX2 (paired like homeodomain 2)
- NLK (nemo like kinase)
- SOST (sclerostin)
- CER1 (cerberus 1, DAN family BMP antagonist)
- THBS1 (thrombospondin 1)
- SMAD3 (SMAD family member 3)
- SMAD4 (SMAD family member 4)
- IFNG (interferon gamma)
- WIF1 (Wnt inhibitory factor 1)
- BAMBI (BMP and activin membrane bound inhibitor)
- NODAL (nodal growth differentiation factor)
- APC (APC regulator of Wnt signaling pathway)
- BMPR2 (bone morphogenetic protein receptor type 2)
- LTBP1 (latent transforming growth factor beta binding protein 1)
- LEP (leptin)
